Organism: Homo sapiens
Source: Enrichr library Rare Diseases AutoRIF Gene Lists
Set type: genes associated with a disease
Resource: https://amp.pharm.mssm.edu/geneshot/

Genes (106):
AFP, AKT1, APC, ATRX, BAD, BAP1, BAX, BCL2, BCR, BIRC5, BRAF, BRCA1, C6, CASP3, CASP8, CCK, CCND1, CD274, CD34, CD4, CD44, CD68, CD99, CDK4, CDKN1A,
CDKN2A, CGA, CTLA4, CTNNB1, CXCL12, CXCR4, EFS, EGF, EGFR, ERBB2, EZH2, F10, FAS, GAN, GFAP, GNA11, GNAQ, GPI, GSC, HIF1A, IDH1, IDH2, KIT, KRAS, MC1R,
MCC, MDM2, MEN1, MGMT, MITF, MKI67, MLANA, MMP2, MMP9, MSC, MTOR, MYC, MYCN, NANOG, NF1, NF2, NODAL, NOTCH1, NPS, NRAS, PCNA, PDCD1, PGLS, PIK3CA, POLE,
POR, POU5F1, PROM1, PTCH1, PTEN, PTGS2, RAC1, RB1, REN, RET, RHO, RHOA, SDHB, SDHC, SDHD, SHH, SLN, SMARCB1, SOX10, SOX2, SRC, STAT3, TCF3, TERT, TGFB1,
TNF, TP53, TYR, VEGFA, VHL, ZEB1

Gene list: Malignant germ cell tumor
